cell-cell junction organization
Canis lupus familiaris, Gene Ontology annotations

A process that is carried out at the cellular level which results in the assembly, arrangement of constituent parts, or disassembly of a cell-cell junction. A cell-cell junction is a specialized region of connection between two cells.

Identifier: GO:0045216
Synonyms: cell-cell junction assembly and maintenance; cell-cell junction organisation; intercellular junction assembly and maintenance
Parent terms: is a cell junction organization
Child terms with annotated genes: desmosome organization (8); cell-cell junction assembly (72); adherens junction organization (41); cell-cell junction maintenance (15); tight junction organization (28); cell-cell junction disassembly (1)
Aspect: biological process
Evidence codes: IBA biological aspect of ancestor; IEA electronic annotation; ISS sequence or structural similarity

Genes annotated directly (8):
- AJM1 (apical junction component 1 homolog): involved in, IEA; IBA
- CLDN7 (claudin 7): involved in, IBA
- LIMS1 (LIM zinc finger domain containing 1): involved in, IBA; IEA
- PKHD1 (PKHD1 ciliary IPT domain containing fibrocystin/polyductin): acts upstream of positive effect, ISS
- TGFB1 (transforming growth factor beta 1): involved in, IEA; ISS
- TJP1 (tight junction protein 1): involved in, IEA; IBA
- TJP2 (tight junction protein 2): involved in, IBA; IEA
- TJP3 (tight junction protein 3): involved in, IBA; IEA

Genes annotated directly: involved in, IEA (4):
- PRKCI (protein kinase C iota)
- TGFB2 (transforming growth factor beta 2)
- LIMS2 (LIM zinc finger domain containing 2)
- TGFB3 (transforming growth factor beta 3)

Further genes annotated to more specific terms (90):
- CDH6 (cadherin 6)
- MPDZ (multiple PDZ domain crumbs cell polarity complex component)
- CDH20 (cadherin 20)
- CLDN1 (claudin 1)
- DSG2 (desmoglein 2)
- ILDR1 (immunoglobulin like domain containing receptor 1)
- PKP3 (plakophilin 3)
- RHOA (ras homolog family member A)
- ADAM10 (ADAM metallopeptidase domain 10)
- PLEC (plectin)
- SMAD7 (SMAD family member 7)
- PATJ (PATJ crumbs cell polarity complex component)
- DSG3 (desmoglein 3)
- PKP4 (plakophilin 4)
- OCLN (occludin)
- CDH1 (cadherin 1)
- CDH4 (cadherin 4)
- CDH13 (cadherin 13)
- TBCD (tubulin folding cofactor D)
- GJB2 (gap junction protein beta 2)
- OCEL1 (occludin/ELL domain containing 1)
- CTNNB1 (catenin beta 1)
- CLDN11 (claudin 11)
- CDH7 (cadherin 7)
- CLDN3 (claudin 3)
- CAMSAP3 (calmodulin regulated spectrin associated protein family member 3)
- CLDN5 (claudin 5)
- CDH18 (cadherin 18)
- PKP1 (plakophilin 1)
- CDH10 (cadherin 10)
- POF1B (POF1B actin binding protein)
- CLDN9 (claudin 9)
- ESAM (endothelial cell adhesion molecule)
- MTSS1 (MTSS I-BAR domain containing 1)
- PLEKHA7 (pleckstrin homology domain containing A7)
- CDH12 (cadherin 12)
- DSP (desmoplakin)
- PTPRO (protein tyrosine phosphatase receptor type O)
- NPHS1 (NPHS1 adhesion molecule, nephrin)
- FBF1 (Fas binding factor 1)
- CDH22 (cadherin 22)
- CRB3 (crumbs cell polarity complex component 3)
- CDH26 (cadherin 26)
- VCL (vinculin)
- ECT2 (epithelial cell transforming 2)
- CSF1R (colony stimulating factor 1 receptor)
- F2R (coagulation factor II thrombin receptor)
- WHRN (whirlin)
- CDH19 (cadherin 19)
- CDHR1 (cadherin related family member 1)
- CD9 (CD9 molecule)
- CDH9 (cadherin 9)
- CLDN19 (claudin 19)
- DLG1 (discs large MAGUK scaffold protein 1)
- CDH15 (cadherin 15)
- CDH17 (cadherin 17)
- CSK (C-terminal Src kinase)
- PECAM1 (platelet and endothelial cell adhesion molecule 1)
- LSR (lipolysis stimulated lipoprotein receptor)
- RHOC (ras homolog family member C)
- GJB6 (gap junction protein beta 6)
- SNAI2 (snail family transcriptional repressor 2)
- CDH11 (cadherin 11)
- FERMT2 (FERM domain containing kindlin 2)
- F2RL1 (F2R like trypsin receptor 1)
- CDH24 (cadherin 24)
- GJA5 (gap junction protein alpha 5)
- LOC489647 (cadherin-1-like)
- A0A8I3PBL6
- CDH8 (cadherin 8)
- PKP2 (plakophilin 2)
- CDH5 (cadherin 5)
- CDH2 (cadherin 2)
- FLCN (folliculin)
- RAB13 (RAB13, member RAS oncogene family)
- MARVELD2 (MARVEL domain containing 2)
- FAT4 (FAT atypical cadherin 4)
- INAVA (innate immunity activator)
- EPHA4 (EPH receptor A4)
- WDR1 (WD repeat domain 1)
- GJC1 (gap junction protein gamma 1)
- NR1H4 (nuclear receptor subfamily 1 group H member 4)
- CDH3 (cadherin 3)
- JAM3 (junctional adhesion molecule 3)
- TRPV4 (transient receptor potential cation channel subfamily V member 4)
- CD177 (CD177 molecule)
- CDH16 (cadherin 16)
- AFDN (afadin, adherens junction formation factor)
- CLDN18 (claudin 18)
- CLDN6 (claudin 6)
